# Tourette Syndrome

Organism: Homo sapiens
Source: Enrichr library GeDiPNet 2023
Set type: genes associated with a disease
Resource: http://gedipnet.bicnirrh.res.in/

Genes (9):
ARID2, BCR, CRKL, GATAD2B, MAPK1, PUF60, SNAP25, VPS13A, ZSWIM6
